GO term: sinoatrial valve development
Species: Macaca mulatta
Database: Gene Ontology annotations
Description: The progression of the sinoatrial valve over time, from its formation to the mature structure.
Identifier: GO:0003172
Synonyms: SA valve development
Parent terms: is a heart valve development
Aspect: biological process
Evidence codes: IEA electronic annotation

Genes annotated directly (1):
- SHOX2 (SHOX homeobox 2): involved in, IEA
